Transcription factor: PRDM8 (PR/SET domain 8)
Species: Homo sapiens
Database: ChEA3 tissue library, liver
Content: genes co-expressed with the factor in samples of this tissue

Co-expressed genes (300):
FOXD1 SYT11 LPAR1 GPR176 TPM2 CD44 EPHB2 DDR2 PIANP SMAD3 CLIP3 SMIM43 NAV1 EDIL3 ITPRIP APCDD1L PCDHGA12 FOXL1 TRHDE CHN1 WNT5B CAMK1G ARHGAP23 COL6A1 SHANK1
ITGA2 KCNK2 HRH1 POPDC1 ABCC1 TSHZ3 MARCHF4 FRMD6 MAP1A CDH13 TIMP2 MICAL2 TWIST2 LTBP1 TBX2 RGS20 GALNT5 TMEM35A CTHRC1 LTBP2 TWSG1 VIM RGMB LGALS1 UCHL1
CORO2B PEA15 LOXL2 PCDHGA11 PXDN ICAM5 AXL SHC3 HOXB5 FMN2 FAP EFEMP2 ANO4 FHOD1 KIRREL1 GREM1 LOXL1 NALF1 ALDH1L2 VEGFC PAPPA TMEM158 AK5 DNAJC18 PPM1AP1
C10orf55 CHRM2 FOXF1 DKK3 CALU RP11-598D12.4 RAI14 AFAP1 FMN1 PARVA COL6A3 MMP14 SEMA7A NTM INSYN2B ADAM19 SSH1 PDLIM4 COL1A1 PLAUR MMP2 ARMC9 DNAI3 HOXA5 PALLD
LAYN ZNF469 WLS ZEB1 TAGLN RP11-404P21.8 GAS6 SOCS5 SIX1 EMILIN1 SGIP1 SPRED3 GLI2 WDR47 GJA3 ITGB1 SH2B3 TPM4 CPT1C PAMR1 DIRAS1 ADAMTS14 TRBV5-8 GLT8D2 TUBA1A
CLIC4 SACS LUZP1 CACNG7 FGF2 ACTG2 DZIP1 CNTNAP1 RP11-989E6.13 GPSM1 PDE5A MDGA1 LRRC17 PCDHGB5 SEPTIN11 PCDHGC3 RTN4 CBARP F2RL2 RUNX1 BDKRB2 NT5E CCDC136 SYNC PRSS12
C11orf87 CSDC2 COL12A1 SIX4 FZD6 GNAI2 BDKRB1 JCAD NXPE3 LRRC8C ADAM9 CAVIN1 DENND5A NES PPP1R18 CEND1 CHPF2 COL5A2 TGFB1 TRIM62 SH3RF3 TNC SGCB SCARF2 MEX3B
RFLNB MTCL3 CLMP FGF5 TRAM2 INA SMURF2 ULBP1 PCDH18 TBX5 COL8A1 TPBG P3H3 C14orf132 TMEM237 HIC1 SLFN11 NUDT11 SNX29 ACTN1 RPL7AP28 NRIP3 FOSL1 BDNF SYDE1
PCDHGB7 AMPD3 AL022397.1 F2R COL6A2 AC008522.1 MYL9 RBMS2 NCS1 TAGLN3 SKI ARHGAP22 NIPAL3 CDK17 HOXB6 SFRP1 LIMK1 P4HA3 CDKN1A TRERF1 METRNL COL16A1 NIBAN2 SPRED1 PTPN1
ORAI2 CKAP4 PGM5P4 TRPA1 RP11-382A20.3 TP53BP1 CEP170 AC006987.4 EHD2 IFNE FZD2 KRTAP1-5 ADAMTSL1 MYO9B FAM131B VOPP1 RGS17 SEPTIN2 ARMCX2 DENND3 MAMDC2 CTRB2 NID2 RRAD POPDC3
DSE ZBTB2 RASA1 EPG5 STC1 PLPPR4 LRRN4CL GDF5 FSTL1 MXRA7 NACAD SYNJ2 MYOF SMG6 HMGA2 ABR SSC5D ARSJ CDK15 RP11-331F4.4 RASA3 XYLT1 IGFBP6 FN1 ATP8B2
GYG1 KCTD10 ATP6V0CP3 HOXB2 GPX8 NIPAL4 TGFB1I1 SRPX2 TMTC1 SV2A ADGRA2 SNPH COTL1 SH3PXD2A PCDHGA4 ANXA5 SLC9A1 CACNA2D1 RAB23 MYLK UBTD1 TCEAL7 RP11-1166P10.1 NFIX RPSAP52
